Organism: Xenopus laevis
Source: Xenbase phenotype annotations

Genes whose perturbation gives this phenotype (2):
- raf1.L (Raf-1 proto-oncogene, serine/threonine kinase L homeolog): mRNA injection PMID:37066513
- raf1.S (Raf-1 proto-oncogene, serine/threonine kinase S homeolog): mRNA injection PMID:37066513

Phenotype: abnormal caudal presomitic mesoderm morphology
Any unspecified morphological anomaly of the caudal presomitic mesoderm, such as, for example, abnormal shape or colour.
Identifier: XPO:0102682
Synonyms: abnormal morphology of caudal presomitic mesoderm
